Organism: Homo sapiens
Source: Harmonizome dataset Pathway Commons Protein-Protein Interactions
Set type: interacting protein
Association: protein-protein associations from low-throughput or high-throughput protein-protein interaction data
Measurement: association by data aggregation

Genes (133):
ACTN1, ACTN2, AFDN, AMOT, AMOTL1, ANAPC1, ARNT2, ATAD3B, BUB3, CCDC85C, CCNH, CCP110, CDC27, CDC42, CEP192, CEP250, CEP72, CEP85, CGN, CNTROB, CPAP, CPVL, CS, CSPP1, CTNNB1,
CYLD, ECPAS, EIF4B, EIF4ENIF1, ELAVL1, ENTR1, FARSA, FBXO45, FUBP3, GIGYF1, GIGYF2, GRIP1, GTSE1, IKBKG, IVNS1ABP, JCAD, KCTD6, KDM1A, KEAP1, KIAA0930, KIAA1549, KIAA1671, LATS2, LIMD1, LIN7C,
LZTS2, MAGI1, MIPOL1, MOB1A, MPDZ, MPHOSPH9, MRE11, MYC, MYCBP2, MYO6, NCKAP5L, NDN, NET1, NIF3L1, NIN, NINL, NME7, NOTCH1, NOTCH2, NUP153, OFD1, OSBPL10, OSBPL9, OTUD1, PAK4,
PALS1, PARD3, PATJ, PDZD11, PGAM5, PHLDB2, PKN2, PKP4, PLEKHA1, PLEKHA5, PLEKHA7, PLEKHG1, POLR1A, POLR1B, POLR1C, POLR2E, PPP1R13B, PRMT6, PTPN13, PTPN14, RAD50, RADIL, RAE1, RBM15, SEC61A1,
SIPA1L1, SIPA1L2, SIPA1L3, SORBS1, SPICE1, SPRYD3, SSX2, SSX3, STXBP4, TBK1, TBKBP1, TCEAL1, TCEAL2, TCEAL4, TCHP, TJP1, TJP2, TNRC6B, TP53, TP53BP2, TRIP12, UBC, UBD, USP11, USP4,
USP54, USP7, XIAP, YWHAQ, YWHAZ, ZFYVE26, ZGPAT, ZNF24

Gene list: SSX2IP
synovial sarcoma, X breakpoint 2 interacting protein. This gene encodes a protein that binds the cancer-testis antigen Synovial Sarcoma X breakpoint 2 protein. The encoded protein may regulate the activity of Synovial Sarcoma X breakpoint 2 protein in malignant cells. Alternate splicing results in multiple transcript variants. A pseudogene of this gene is found on chromosome 3. [provided by RefSeq, Oct 2009] (NCBI Entrez Gene Database, 117178)
Link: http://www.ncbi.nlm.nih.gov/gene/117178
